# inositol-5-diphosphate-1,2,3,4,6-pentakisphosphate diphosphatase activity

Organism: Aspergillus nidulans FGSC A4
Source: Gene Ontology annotations
Aspect: molecular function
Evidence codes: IBA biological aspect of ancestor; IEA electronic annotation

Catalysis of the reaction: 5-diphospho-1D-myo-inositol 1,2,3,4,6-pentakisphosphate + H2O = 1D-myo-inositol 1,2,3,4,5,6-hexakisphosphate + phosphate + H+.

Genes annotated directly (2):
- ANIA_05797 (inositol polyphosphate kinase VIP1): enables, IEA
- ANIA_06251 (polyphosphatase DDP1): enables, IBA; IEA

Identifier: GO:0052845
Parent terms: is a inositol diphosphate pentakisphosphate diphosphatase activity
